Atoh1 (atonal bHLH transcription factor 1) (part 2 of 3)
Mus musculus, TFLink, small- and large-scale evidence

Targets, continued:
Gas2l1, Gas2l3, Gas6, Gas7, Gask1a, Gask1b, Gata2, Gata3, Gata4, Gata5, Gata6, Gatc, Gatd1, Gatd3a, Gatm, Gba1, Gba2, Gbe1, Gbf1, Gbp11, Gbp2b, Gbp4, Gbp5, Gbp7, Gcfc2,
Gcgr, Gch1, Gclm, Gcn1, Gdap1, Gdap1l1, Gdap2, Gde1, Gdf11, Gdf6, Gdf7, Gdf9, Gdi1, Gdi2, Gdnf, Gdpd1, Gdpd3, Gdpd5, Gdpgp1, Gem, Gemin4, Gemin5, Gfap, Gfer, Gfod1,
Gfpt2, Gfra1, Gfra2, Gga3, Ggact, Ggnbp2, Ggps1, Ggt1, Ggt5, Ghitm, Ghr, Ghrhr, Gigyf1, Gigyf2, Ginm1, Gins1, Gins2, Gipc1, Gipc2, Git1, Git2, Gja5, Gjd2, Gkap1, Glcci1,
Glce, Gldc, Glg1, Gli2, Gli3, Glipr2, Glis1, Glis2, Glis3, Glp1r, Glp2r, Glra1, Glrp1, Glrx, Glrx2, Glrx3, Glrx5, Gls, Glt1d1, Glt28d2, Glt8d2, Gltp, Glul, Glyr1, Gm10113,
Gm10153, Gm10160, Gm10190, Gm10192, Gm10217, Gm10295, Gm1043, Gm10549, Gm10642, Gm10715, Gm10717, Gm10718, Gm10719, Gm10720, Gm10722, Gm10762, Gm10770, Gm10800, Gm10803, Gm10840, Gm10941, Gm10945, Gm10961, Gm10999, Gm11011,
Gm11042, Gm11077, Gm11114, Gm11168, Gm11172, Gm11175, Gm1123, Gm11232, Gm11541, Gm11627, Gm11733, Gm12117, Gm12695, Gm13889, Gm14443, Gm1587, Gm16223, Gm17490, Gm17542, Gm17545, Gm17555, Gm17720, Gm19965, Gm20390, Gm20441,
Gm20695, Gm20696, Gm20708, Gm21411, Gm21738, Gm21905, Gm21974, Gm21985, Gm21992, Gm266, Gm27021, Gm28036, Gm28043, Gm28047, Gm28539, Gm29394, Gm29427, Gm2a, Gm3625, Gm3646, Gm37240, Gm38303, Gm38392, Gm42669, Gm43517,
Gm43552, Gm43720, Gm4791, Gm4792, Gm4861, Gm49342, Gm49486, Gm5082, Gm5084, Gm5089, Gm5105, Gm5113, Gm5134, Gm5141, Gm5148, Gm525, Gm5444, Gm5447, Gm5460, Gm5475, Gm5591, Gm5600, Gm6133, Gm6569, Gm6658,
Gm6812, Gm7008, Gm7247, Gm867, Gm973, Gm9776, Gm9817, Gm9881, Gm9903, Gm9922, Gm9925, Gm9944, Gm9945, Gm9949, Gm9956, Gmds, Gmnn, Gmppa, Gmpr, Gna12, Gna13, Gna14, Gnai2, Gnao1, Gnaq,
Gnas, Gnat3, Gnaz, Gnb1, Gnb1l, Gnb2, Gne, Gng10, Gng12, Gng2, Gng4, Gng5, Gng7, Gng8, Gnpda1, Gnpnat1, Gnptab, Gnptg, Golga5, Golga7, Golim4, Golm2, Golph3l, Golt1a, Gosr2,
Got1, Got2, Gp2, Gpa33, Gpalpp1, Gpam, Gpat3, Gpat4, Gpatch11, Gpatch2, Gpatch2l, Gpatch8, Gpbp1l1, Gpc1, Gpc2, Gpc3, Gpc4, Gpc5, Gpc6, Gpcpd1, Gpd1l, Gpd2, Gper1, Gphn, Gphr,
Gpi1, Gpld1, Gpm6a, Gpm6b, Gpn3, Gpr107, Gpr137, Gpr137c, Gpr139, Gpr142, Gpr146, Gpr149, Gpr151, Gpr153, Gpr155, Gpr156, Gpr15lg, Gpr160, Gpr162, Gpr173, Gpr176, Gpr179, Gpr180, Gpr183, Gpr21,
Gpr27, Gpr3, Gpr35, Gpr37, Gpr39, Gpr50, Gpr55, Gpr62, Gpr68, Gpr83, Gpr85, Gpr88, Gprasp1, Gprc5b, Gprin1, Gprin2, Gprin3, Gpsm1, Gpsm2, Gpt2, Gpx1, Gpx4, Gpx5, Gpx7, Gramd1b,
Gramd2b, Gramd4, Grap, Grap2, Grb10, Grb14, Grb2, Grb7, Greb1l, Grem2, Grhl2, Gria1, Gria2, Gria3, Grid1, Grid2, Grid2ip, Grifin, Grik1, Grik2, Grik3, Grik4, Grik5, Grin1, Grin2a,
Grin2b, Grin3a, Grina, Grip1, Grip2, Grk1, Grk2, Grk3, Grk4, Grm1, Grm2, Grm4, Grm5, Grm7, Grm8, Grn, Grp, Grsf1, Grtp1, Grxcr1, Gsap, Gscdt, Gsdmc, Gsdmd, Gsdme,
Gse1, Gsg1, Gsg1l, Gsg1l2, Gsk3b, Gsn, Gspt1, Gsr, Gss, Gsta3, Gstcd, Gstm2, Gstm5, Gsto2, Gstp2, Gstt2, Gstt3, Gstz1, Gtf2a1, Gtf2a2, Gtf2b, Gtf2e1, Gtf2f2, Gtf2h1, Gtf2h2,
Gtf2h5, Gtf2i, Gtf2ird1, Gtf2ird2, Gtf3a, Gtf3c1, Gtf3c4, Gtpbp1, Gtpbp2, Gtpbp6, Gtsf1, Gtsf1l, Guca2a, Guca2b, Gucd1, Gucy1b1, Gucy1b2, Gucy2c, Gucy2d, Gulp1, Gusb, Gxylt2, Gyg1, Gzf1, Gzmb,
Gzmk, H13, H1f0, H1f2, H1f5, H1f7, H2-K1, H2-Q1, H2-Q6, H2-Q7, H2-T23, H2-T24, H2-T3, H2ac10, H2ac20, H2al1j, H2az1, H2az2, H2bc21, H2bc4, H2bc9, H3-3a, H3c1, H3c2, H4c1,
H6pd, Hacd2, Hacd4, Hacl1, Hacl2, Hadha, Hao1, Hap1, Hapln1, Hapln4, Has2, Has3, Haus4, Haus5, Haus7, Haus8, Hbp1, Hbs1l, Hcfc1, Hcfc2, Hck, Hcls1, Hcn1, Hcn4, Hcrtr1,
Hdac1, Hdac11, Hdac4, Hdac5, Hdac7, Hdac9, Hdgf, Hdgfl1, Hdgfl2, Hdhd2, Hdhd5, Hdlbp, Heatr3, Hebp1, Heca, Hectd3, Hectd4, Hecw2, Heg1, Hells, Helq, Helz, Hemk1, Hepacam2, Herc1,
Herc3, Herpud1, Herpud2, Hes1, Hes2, Hes5, Hes6, Hexim2, Hey2, Heyl, Hfm1, Hgd, Hgfac, Hgs, Hhat, Hhatl, Hibadh, Hibch, Hic1, Hic2, Hid1, Hif1a, Hif1an, Hif3a, Higd1a,
Higd1c, Higd2a, Hilpda, Hint2, Hint3, Hip1, Hip1r, Hipk2, Hipk3, Hira, Hirip3, Hivep1, Hivep2, Hivep3, Hjurp, Hk1, Hk2, Hlcs, Hlf, Hmbox1, Hmces, Hmcn1, Hmcn2, Hmg20a, Hmg20b,
Hmga1, Hmga2, Hmgb1, Hmgcll1, Hmgcr, Hmgn1, Hmgn2, Hmgn5, Hmox1, Hmx1, Hmx2, Hmx3, Hnf1a, Hnf1b, Hnf4a, Hnrnpa0, Hnrnpa1, Hnrnpa3, Hnrnpd, Hnrnpdl, Hnrnph1, Hnrnpl, Hnrnpll, Hnrnpr, Hnrnpu,
Hnrnpul1, Hoatz, Homer2, Homer3, Homez, Hook1, Hook2, Hopx, Hormad1, Hoxa1, Hoxa10, Hoxa4, Hoxa7, Hoxa9, Hoxb6, Hoxb9, Hoxd3, Hoxd4, Hp1bp3, Hpca, Hpcal1, Hpd, Hpdl, Hpgds, Hpn,
Hps4, Hps5, Hpse, Hrh1, Hrh2, Hrh3, Hrk, Hrob, Hs1bp3, Hs2st1, Hs3st2, Hs3st3a1, Hs3st3b1, Hs3st4, Hs3st5, Hs6st1, Hs6st2, Hs6st3, Hsbp1, Hsd11b1, Hsd11b2, Hsd17b12, Hsd17b13, Hsd17b2, Hsd17b3,
Hsd17b4, Hsd17b6, Hsd3b1, Hsd3b2, Hsd3b5, Hsdl2, Hsf2, Hsf4, Hsfy2, Hsh2d, Hsp90aa1, Hsp90ab1, Hspa12a, Hspa13, Hspa1a, Hspa1l, Hspa2, Hspa4l, Hspa8, Hspb1, Hspb2, Hspb8, Hspbap1, Hspg2, Htr1a,
Htr1f, Htr3a, Htr3b, Htr6, Htra1, Htra2, Hunk, Hus1, Huwe1, Hyal1, Hyal2, Hycc2, Hydin, Hyi, Hyou1, Hypk, Ibtk, Ica1, Ica1l, Icam5, Ice1, Ice2, Icmt, Icosl, Id1,
Id2, Id3, Idh1, Idh2, Idh3a, Idi1, Idnk, Ier2, Ier3, Ier5, Iffo1, Iffo2, Ifi202b, Ifi206, Ifi27l2b, Ifih1, Ifitm1, Ifitm10, Ifna1, Ifna16, Ifnar1, Ifng, Ifngr1, Ifrd1, Ift122,
Ift22, Ift27, Ift38, Ift43, Ift57, Ift70a2, Ift70b, Ift80, Ift88, Iftap, Igbp1b, Igdcc3, Igdcc4, Igf1r, Igf2bp2, Igf2bp3, Igf2r, Igfbp2, Igfbp3, Igfbp7, Igfbpl1, Igfn1, Ighg2c, Ighv1-15, Ighv1-18,
Ighv15-2, Ighv2-3, Igkc, Igkj3, Igkj4, Igkj5, Igkv10-96, Igkv11-125, Igkv2-109, Igkv3-1, Igkv3-12, Igkv4-63, Igkv5-39, Igkv8-21, Igkv8-27, Igkv9-120, Iglj4, Igsf10, Igsf11, Igsf21, Igsf3, Igsf9b, Ihh, Ikbkg, Ikzf2,
Ikzf3, Ikzf5, Il10rb, Il11ra1, Il12a, Il12b, Il13, Il13ra1, Il15, Il16, Il17b, Il17d, Il17f, Il17ra, Il17rb, Il17rd, Il17re, Il1b, Il1r1, Il1rap, Il1rapl1, Il1rapl2, Il20rb, Il22ra1, Il27ra,
Il2ra, Il2rb, Il3, Il31, Il33, Il34, Il3ra, Il4ra, Il6ra, Il6st, Ildr2, Ilk, Ilkap, Ilrun, Immp2l, Imp4, Impa1, Impact, Impdh1, Impg1, Impg2, Inafm2, Inava, Inca1, Inf2,
Ing2, Ing3, Ing4, Ing5, Inhbb, Inhca, Inka1, Inka2, Ino80, Ino80d, Ino80e, Inpp1, Inpp4a, Inpp4b, Inpp5a, Inpp5e, Inpp5f, Inppl1, Ins1, Insc, Insig1, Insig2, Insrr, Insyn2b, Ints10,
Ints12, Ints13, Ints4, Ints5, Ints6, Ints9, Invs, Ip6k3, Ipcef1, Ipmk, Ipo13, Ipo9, Iqank1, Iqce, Iqcf3, Iqch, Iqcj, Iqgap1, Iqgap2, Iqschfp, Iqsec1, Iqub, Irag2, Irak1bp1, Irak3,
Irf1, Irf2bp1, Irf2bp2, Irf2bpl, Irf6, Irf8, Irs1, Irs2, Irx1, Irx2, Irx3, Irx5, Isg20, Isl1, Isl2, Islr, Islr2, Isoc1, Isoc2a, Isx, Itfg1, Itga1, Itga11, Itga2, Itga2b,
Itga3, Itga4, Itga5, Itga6, Itga7, Itga8, Itga9, Itgae, Itgal, Itgav, Itgb1, Itgb1bp1, Itgb3bp, Itgb4, Itgb5, Itgb6, Itgb8, Itgbl1, Itih3, Itih5, Itm2c, Itpa, Itpk1, Itpkc, Itpr1,
Itpr2, Itpr3, Itprid1, Itprid2, Itpripl2, Itsn1, Itsn2, Ivd, Ivns1abp, Iyd, Izumo4, Jade1, Jade2, Jade3, Jag1, Jagn1, Jakmip1, Jakmip2, Jakmip3, Jam2, Jam3, Jarid2, Jazf1, Jdp2, Jkampl,
Jmjd1c, Jmjd4, Jmjd6, Jmy, Josd1, Jpt2, Jtb, Jun, Jund, Kalrn, Kank1, Kank2, Kank3, Kank4, Kansl3, Kash5, Kat2b, Kat5, Kat6a, Kat6b, Kat8, Katnbl1, Katnip, Kazald1, Kazn,
Kbtbd11, Kcmf1, Kcna1, Kcna10, Kcna5, Kcnab1, Kcnab2, Kcnb1, Kcnb2, Kcnc1, Kcnc2, Kcnc3, Kcnc4, Kcnd2, Kcnd3, Kcne1, Kcne2, Kcne4, Kcne5, Kcnf1, Kcng3, Kcnh1, Kcnh2, Kcnh4, Kcnh5,
Kcnh6, Kcnh7, Kcnh8, Kcnip1, Kcnip2, Kcnip3, Kcnip4, Kcnj11, Kcnj12, Kcnj15, Kcnj16, Kcnj2, Kcnj3, Kcnj4, Kcnj5, Kcnj6, Kcnj8, Kcnj9, Kcnk1, Kcnk10, Kcnk12, Kcnk13, Kcnk2, Kcnk3, Kcnk5,
Kcnk6, Kcnk7, Kcnk9, Kcnma1, Kcnn2, Kcnn3, Kcnq1, Kcnq2, Kcnq3, Kcnq4, Kcnq5, Kcns2, Kcnt1, Kcnt2, Kcnv1, Kcp, Kctd10, Kctd12, Kctd14, Kctd15, Kctd16, Kctd17, Kctd18, Kctd21, Kctd3,
Kctd6, Kctd8, Kdelr1, Kdf1, Kdm1a, Kdm1b, Kdm2b, Kdm4a, Kdm4b, Kdm4c, Kdm5a, Kdm5c, Kdm7a, Kdm8, Kdr, Keap1, Kera, Khdc4, Khdrbs1, Khdrbs3, Khk, Khnyn, Kiaa0100, Kiaa1522, Kif13a,
Kif14, Kif16b, Kif19a, Kif1a, Kif1c, Kif20b, Kif21a, Kif21b, Kif26a, Kif26b, Kif2b, Kif3b, Kif5b, Kif5c, Kif6, Kifc1, Kifc2, Kirrel3, Kiss1, Kiss1r, Kit, Kitl, Kiz, Klc1, Klc2,
Klf10, Klf11, Klf12, Klf13, Klf15, Klf16, Klf2, Klf3, Klf4, Klf7, Klf8, Klf9, Klhdc10, Klhdc8a, Klhdc8b, Klhl13, Klhl15, Klhl21, Klhl22, Klhl23, Klhl25, Klhl29, Klhl3, Klhl36, Klhl38,
Klhl42, Klhl5, Klhl6, Klk1, Klk1b22, Klkb1, Klra1, Klrc1, Klrd1, Klrh1, Klri2, Kmt2a, Kmt2b, Kmt2d, Kmt5a, Kmt5b, Kmt5c, Kncn, Knop1, Kpna1, Kpna2, Kpna4, Kpna6, Kpnb1, Krabd3,
Kras, Kremen2, Krit1, Krr1, Krt1, Krt10, Krt19, Krt28, Krt33a, Krt40, Krt8, Krt80, Krt90, Krtap11-1, Krtap13, Krtap13-1, Krtap13-22, Krtap13-23, Krtap15-1, Krtap16-1, Krtap19-9b, Krtap2-22, Krtap24-1, Krtap26-1, Krtap27-1,
Krtap28-13, Krtap5-2, Krtap6-2, Krtap9-21, Krtcap2, Krtcap3, Ksr1, Ksr2, Kxd1, Ky, Kyat1, L2hgdh, L3mbtl1, L3mbtl3, L3mbtl4, Lacc1, Lama2, Lama4, Lama5, Lamb3, Lamc1, Lamc2, Lamp2, Lamp5, Lamtor1,
Lamtor2, Lamtor3, Lap3, Laptm4a, Laptm5, Large1, Large2, Larp1b, Larp4, Larp4b, Lars2, Lasp1, Lat2, Layn, Lbh, Lbp, Lbr, Lbx1, Lca5, Lca5l, Lce3f, Lck, Lclat1, Lcmt2, Lcn3,
Lcorl, Lcp1, Lcp2, Lct, Ldaf1, Ldb1, Ldb2, Ldb3, Ldha, Ldlr, Ldlrad3, Ldlrad4, Ldlrap1, Lef1, Lefty1, Lekr1, Lemd1, Lemd2, Leng8, Leng9, Lep, Letmd1, Lfng, Lgals12, Lgals3,
Lgals3bp, Lgals4, Lgals9, Lgalsl, Lgi4, Lgmn, Lgr4, Lgr5, Lgr6, Lhfpl2, Lhfpl3, Lhfpl7, Lhpp, Lhx2, Lhx3, Lhx4, Lhx5, Lhx9, Lif, Lifr, Lig4, Lima1, Limch1, Limk1, Limk2,
Lims1, Lims2, Lin28a, Lin37, Lin52, Lin54, Lin7a, Lingo1, Lingo2, Lingo3, Lipc, Lipe, Lipg, Lipi, Litaf, Lix1l, Llgl1, Llgl2, Llph, Lman1, Lman2l, Lmbr1, Lmbr1l, Lmbrd1, Lmcd1,
Lmln, Lmna, Lmnb1, Lmnb2, Lmntd1, Lmntd2, Lmo1, Lmo2, Lmo4, Lmo7, Lmtk2, Lmx1a, Lnpep, Lnpk, Lnx1, Lnx2, Lonp2, Lonrf1, Lonrf2, Lonrf3, Loxhd1, Loxl1, Loxl2, Lpar1, Lpar3,
Lpar5, Lpcat1, Lpcat2, Lpcat3, Lpcat4, Lpgat1, Lpin1, Lpin2, Lpin3, Lpl, Lpo, Lpp, Lratd1, Lratd2, Lrba, Lrch1, Lrfn2, Lrfn3, Lrfn4, Lrfn5, Lrig1, Lrig2, Lrig3, Lrmda, Lrp1,
Lrp10, Lrp11, Lrp12, Lrp1b, Lrp2bp, Lrp3, Lrp4, Lrp5, Lrp8, Lrpap1, Lrrc15, Lrrc20, Lrrc24, Lrrc25, Lrrc27, Lrrc28, Lrrc30, Lrrc31, Lrrc32, Lrrc36, Lrrc38, Lrrc3b, Lrrc4, Lrrc40, Lrrc41,
Lrrc49, Lrrc4c, Lrrc55, Lrrc58, Lrrc61, Lrrc66, Lrrc7, Lrrc72, Lrrc75a, Lrrc75b, Lrrc8a, Lrrc8b, Lrrc8c, Lrrc8d, Lrrc8e, Lrrc9, Lrrcc1, Lrrfip1, Lrrfip2, Lrriq3, Lrrk1, Lrrn1, Lrrn2, Lrrn3, Lrrtm3,
Lrrtm4, Lrsam1, Lrtm1, Lrtm2, Lsamp, Lsm1, Lsm12, Lsm14a, Lsm14b, Lsm2, Lsm5, Lsm7, Lsm8, Lsr, Lss, Lta4h, Ltbp1, Ltbp2, Ltbp4, Ltbr, Ltk, LTO1, Lum, Lurap1, Lurap1l,
Luzp1, Luzp2, Lxn, Ly6e, Ly6g, Ly6g5c, Ly6g6f, Ly6m, Ly75, Ly86, Lyar, Lynx1, Lypd4, Lypd6, Lypd6b, Lypla2, Lyplal1, Lyrm1, Lyrm4, Lyrm9, Lysmd2, Lysmd4, Lyst, Lyzl1, Lzic,
Lzts1, Lzts2, Lzts3, Mab21l2, Mab21l3, Mab21l4, Macf1, Macir, Maco1, Macrod1, Macrod2, Macroh2a1, Mad1l1, Mad2l2, Maea, Maf, Mafa, Mafb, Maff, Magea10, Mageb3, Maged1, Magi1, Magi2, Magi3,
Magohb, Mal, Mal2, Malt1, Mamdc2, Maml2, Maml3, Mamstr, Man1a, Man1a2, Man1c1, Man2a1, Man2a2, Man2b2, Man2c1, Manba, Manea, Manf, Mansc1, Map10, Map1b, Map1lc3a, Map1lc3b, Map2, Map2k3,
Map2k6, Map2k7, Map3k1, Map3k10, Map3k11, Map3k13, Map3k14, Map3k2, Map3k20, Map3k21, Map3k3, Map3k5, Map3k6, Map3k7, Map3k7cl, Map3k8, Map3k9, Map4, Map4k3, Map4k4, Map6, Map6d1, Map7, Map7d1, Map7d2,
Map9, Mapda, Mapk1, Mapk10, Mapk13, Mapk14, Mapk1ip1, Mapk3, Mapk4, Mapk6, Mapk7, Mapk8ip1, Mapkap1, Mapkapk2, Mapkapk3, Mapkbp1, Mapre1, Mapre2, Mapre3, Mapt, Marchf1, Marchf10, Marchf2, Marchf3, Marchf4,
Marco, Mark2, Marveld3, Mas1, Maskbp3, Mast2, Mast3, Mast4, Mastl, Mat2b, Matcap1, Matk, Matn2, Mavs, Max, Mb21d2, Mbd2, Mbd5, Mbd6, Mbnl1, Mbnl2, Mbnl3, Mboat2, Mboat7, Mbp,
Mbtd1, Mbtps2, Mc2r, Mc3r, Mc5r, Mcam, Mcc, Mccc2, Mcee, Mcf2l, Mcfd2, Mchr1, Mcm10, Mcm2, Mcm9, Mcmdc2, Mcoln1, Mcoln2, Mcph1, Mcrs1, Mctp1, Mctp2, Mcu, Mcub, Mcur1,
Mdga1, Mdga2, Mdh2, Mdm2, Mdm4, Me1, Me2, Me3, Mea1, Meaf6, Meak7, Mecom, Mecp2, Mecr, Med12, Med13, Med13l, Med14, Med16, Med17, Med18, Med19, Med27, Med28, Med30,
Med4, Med6, Med8, Med9, Medag, Mef2a, Mef2b, Mef2c, Mef2d, Megf10, Megf11, Megf6, Megf8, Megf9, Mei1, Mei4, Meis1, Meis2, Memo1, Meox1, Meox2, Mepe, Mertk, Mesd, Mest,
Met, Metap1d, Metrnl, Mettl1, Mettl21a, Mettl22, Mettl23, Mettl25, Mettl8, Mex3d, Mfap2, Mfap3l, Mfap4, Mfge8, Mfhas1, Mfng, Mfsd1, Mfsd11, Mfsd2a, Mfsd6, Mfsd6l, Mgam, Mgarp, Mgat1, Mgat3,
Mgat4a, Mgat4b, Mgat4c, Mgat5, Mgat5b, Mgll, Mgmt, Mgst2, Mgst3, Mia2, Mia3, Mib2, Mical1, Mical2, Micall2, Micos13, Micu1, Micu2, Mid1, Mid2, Mideas, Midn, Mief2, Mier1, Mier2,
Mif4gd, Miga2, Mims2, Minar1, Mindy1, Mindy2, Mindy4, Mink1, Minpp1, Mios, Mipep, Mipol1, Mis18bp1, Misfa, Misp, Misp3, Mitf, Mki67, Mkln1, Mknk1, Mknk2, Mkrn1, Mks1, Mlh3, Mllt10,
Mllt11, Mllt3, Mllt6, Mlph, Mlx, Mlxipl, Mlycd, Mmab, Mmadhc, Mmd, Mme, Mmel1, Mmgt2, Mmp12, Mmp14, Mmp16, Mmp17, Mmp24, Mmp28, Mmrn1, Mms19, Mms22l, Mmut, Mn1, Mnat1,
Mnd1, Mndal, Mnmip1, Mnt, Mob1a, Mob3b, Mob3c, Mocos, Mocs3, Mog, Mon1b, Mon2, Morc4, Morn1, Mosmo, Mospd1, Mov10, Moxd1, Mpc2, Mpdu1, Mpi, Mpig6b, Mplkip, Mpnd, Mpp3,
Mpp4, Mpp7, Mpped1, Mpped2, Mprip, Mptx1, Mpv17l, Mpv17l2, Mpzl1, Mr1, Mras, Mrc1, Mrc2, Mre11a, Mreg, Mrgbp, Mrgpra3, Mrgprb3, Mrgprd, Mrgpre, Mrgprf, Mrgprx2, Mrln, Mrm3, Mrnip,
Mro, Mroh1, Mroh2a, Mroh6, Mrpl1, Mrpl11, Mrpl13, Mrpl14, Mrpl15, Mrpl28, Mrpl32, Mrpl34, Mrpl38, Mrpl39, Mrpl40, Mrpl45, Mrpl46, Mrpl48, Mrpl53, Mrpl57, Mrpl58, Mrpl9, Mrps14, Mrps18a, Mrps18b,
Mrps18c, Mrps23, Mrps27, Mrps28, Mrps30, Mrps6, Mrps7, Mrps9, Mrrf, Mrtfa, Mrtfb, Ms4a10, Ms4a4b, Ms4a4d, Ms4a5, Msantd2, Msantd3, Msh3, Msh5, Msi1, Msi2, Msl1, Msl2, Mslnl, Msmb,
Msmo1, Msr1, Msra, Msrb3, Mst1r, Mstn, Msx1, Mt-Cyb, Mt2, Mt4, Mta2, Mta3, Mtch1, Mtcl1, Mtcl2, Mtcl3, Mtco1, Mtdh, Mterf1b, Mterf2, Mterf3, Mtf1, Mtfmt, Mtfp1, Mtfr1,
Mtfr1l, Mtfr2, Mthfd1l, Mthfd2, Mthfr, Mthfs, Mtm1, Mtmr1, Mtmr10, Mtmr12, Mtmr14, Mtmr2, Mtmr3, Mtmr4, Mtmr6, Mtmr7, Mtnap1, Mtnd1, Mtnd2, Mtnd3, Mtnd4, Mtnd4l, Mtnd5, Mtnr1b, Mtor,
Mtpap, Mtr, Mtss1, Mttp, Mturn, Mtus1, Mtus2, Mtx1, Muc1, Muc2, Muc5b, Mup3, Mus81, Musk, Mustn1, Mutyh, Mvb12b, Mvd, Mvk, Mxd1, Mxd3, Mxd4, Mxi1, Mxra7, Mxra8,
Myadm, Mybpc1, Mybpc2, Mybph, Myc, Mycbp, Mycbp2, Mycl, Mycn, Myd88, Myef2, Myh1, Myh10, Myh14, Myh3, Myh8, Myh9, Myl10, Myl12a, Myl12b, Myl2, Myl3, Myl4, Myl6, Myl6b,
Myl9, Mylip, Mylk, Mylk2, Mylk4, Mymx, Myo10, Myo16, Myo18a, Myo18b, Myo19, Myo1a, Myo1b, Myo1c, Myo1d, Myo1e, Myo1g, Myo3b, Myo5a, Myo5b, Myo5c, Myo6, Myo7a, Myoc, Myocd,
Myocos, Myom1, Myom2, Myorg, Myrfl, Myrip, Mysm1, Myt1, Myt1l, Myzap, Mzt1, N4bp2, N4bp2l2, N4bp3, Naa11, Naa12, Naa15, Naa16, Naa30, Naa35, Naa40, Naa60, Naa80, Naaa, Nab1,
Nabp1, Nabp2, Naca, Nacc2, Nadk, Nadk2, Nae1, Naf1, Nagpa, Nalcn, Nalf1, Nalf2, Nampt, Nans, Nap1l1, Nap1l4, Napa, Napb, Napg, Narf, Nat10, Nat3, Nat9, Nav1, Nav2,
Nav3, Naxe, Nbas, Nbea, Nbeal1, Nbeal2, Nbl1, Nbn, Ncald, Ncam1, Ncam2, Ncapg2, Ncaph, Ncaph2, Ncbp1, Ncdn, Nceh1, Ncf2, Nck1, Nck2, Nckap1, Nckap5, Nckap5l, Nckipsd, Ncmap,
Ncoa1, Ncoa2, Ncoa4, Ncoa6, Ncor2, Ncs1, Ncstn, Ndc1, Ndc80, Nde1, Ndel1, Ndfip2, Ndor1, Ndp, Ndrg1, Ndrg2, Ndrg3, Ndst1, Ndst3, Ndst4, Ndufa10, Ndufa13, Ndufa3, Ndufaf2, Ndufaf3,
Ndufaf4, Ndufaf5, Ndufaf8, Ndufb10, Ndufb4, Ndufb9, Ndufs1, Ndufs8, Ndufv3, Neb, Nebl, Necab1, Necab2, Necab3, Necap1, Nectin1, Nectin3, Nedd4, Nedd4l, Nefh, Nefm, Negr1, Neil1, Neil3, Nek10,
Nek11, Nek2, Nek6, Nek7, Nelfa, Nelfb, Nell1, Nell2, Nemf, Nemp2, Nenf, Neu1, Neu2, Neurl1a, Neurl1b, Neurl2, Neurl3, Neurod1, Neurod2, Neurod4, Neurod6, Neurog1, Nexmif, Nexn, Nf1,
Nf2, Nfam1, Nfasc, Nfat5, Nfatc2, Nfatc2ip, Nfe2l1, Nfe2l2, Nfe2l3, Nfia, Nfib, Nfic, Nfil3, Nfix, Nfkb2, Nfkbia, Nfkbil1, Nfkbiz, Nfu1, Nfyb, Nfyc, Ngef, Ngf, Nherf1, Nhlh1,
Nhlh2, Nhlrc2, Nhlrc3, Nhs, Nhsl1, Nhsl2, Niban1, Niban2, Nid1, Nid2, Nin, Ninj1, Ninj2, Ninl, Nipa1, Nipal1, Nipal2, Nipbl, Nipsnap2, Nipsnap3a, Nisch, Nit1, Nkain1, Nkain3, Nkain4,
Nkap, Nkd1, Nkiras2, Nktr, Nkx2-2, Nkx6-1, Nle1, Nlgn1, Nlk, Nln, Nlrc5, Nlrp6, Nlrp9c, Nlrx1, Nmbr, Nme1, Nme2, Nme3, Nme5, Nme8, Nmi, Nmnat2, Nmnat3, Nmrk1, Nmt2,
Nmur1, Nnt, Noazfp, Nob1, Nobox, Noct, Nod1, Nod2, Nodal, Nog, Nol4, Nol4l, Nol9, Nomo1, Nono, Nop16, Nop56, Nos1, Nos1ap, Nos2, Nos3, Nostrin, Notch1, Notum, Nova1,
Nova2, Noxo1, Npas2, Npas4, Npc2, Npcd, Npdc1, Npepl1, Npepps, Npffr2, Nphp1, Nphp4, Npm1, Npnt, Npr1, Npr3, Nprl3, Nps, Npsr1, Nptn, Nptx1, Nptx2, Npvf, Npy, Npy2r,
Nr1h2, Nr1h4, Nr1i3, Nr2c1, Nr2e1, Nr2e3, Nr2f1, Nr2f2, Nr2f6, Nr3c2, Nr4a3, Nr5a2, Nr6a1, Nrap, Nrarp, Nras, Nrbf2, Nrbp1, Nrcam, Nrdc, Nrde2, Nrep, Nrg1, Nrg3, Nrg4,
Nrip1, Nrip2, Nrip3, Nrl, Nrn1, Nrp2, Nrros, Nrsn1, Nrxn1, Nrxn2, Nrxn3, Nsd2, Nsd3, Nsf, Nsg2, Nsmaf, Nsmce1, Nsmce2, Nsmce4a, Nsmf, Nsun2, Nsun3, Nt5c2, Nt5c3, Nt5c3b,
Nt5e, Nt5m, Ntan1, Ntf3, Ntf5, Nthl1, Ntm, Ntn1, Ntn4, Ntng1, Ntng2, Ntpcr, Ntrk2, Ntrk3, Ntsr1, Ntsr2, Nuak1, Nuak2, Nub1, Nubpl, Nucleolin, Nudcd1, Nudcd3, Nudt1, Nudt14,
Nudt16, Nudt18, Nudt19, Nudt22, Nudt3, Nudt5, Nudt6, Nudt7, Nuf2, Nufip2, Numa1, Numb, Numbl, Nup160, Nup205, Nup210, Nup214, Nup50, Nup54, Nup85, Nupr1, Nusap1, Nutf2, Nwd1, Nxn,
Nxpe2, Nxpe3, Nxpe4, Nxph1, Nxph3, Nxph4, Nyap1, Nynrin, Oaf, Oard1, Oas1e, Oaz1, Oaz2, Oaz3, Obi1, Obox5, Obsl1, Oca2, Ocel1, Ociad2, Ocln, Ocm, Ocrl, Ocstamp, Odad1,
Odad3, Odc1, Odf2, Odr4, Ogdh, Ogdhl, Oip5, Ola1, Olfm1, Olfm2, Olfm4, Olfml2a, Olfml2b, Olfr43, Olig1, Olig2, Olig3, Onecut2, Opa1, Opcml, Ophn1, Oprl1, Oprm1, Optc, Optn,
Or10a3b, Or10d3, Or10j27, Or10k2, Or10q12, Or11h7, Or12e9, Or12j5, Or13a18, Or13a19, Or13c3, Or13c7, Or13d1, Or13p3, Or1aa2, Or1ak2, Or1j11, Or1j14, Or1l4, Or1m1, Or2aa1, Or2c1, Or2n1, Or2p2, Or2t1,
Or2w2, Or2w6, Or2y3, Or4c15b, Or4c35, Or4f56, Or4p8, Or51a25, Or51l1, Or52a5, Or52e8b, Or52n5, Or5ac24, Or5ak24, Or5al1, Or5al7, Or5b124, Or5d36, Or5h19, Or5i1, Or5j3, Or5p51, Or5p62, Or5p78, Or5t17,
Or5w8, Or7e178, Or7g26, Or8b46, Or8b47, Or8b51, Or8g35, Or8k30, Or9i1b, Or9s15, Or9s27, Orai1, Orai2, Orc1, Orc4, Orc5, Osbp2, Osbpl10, Osbpl1a, Osbpl2, Osbpl3, Osbpl5, Osbpl6, Osbpl7, Osbpl8,
Osbpl9, Oscar, Oser1, Osgin2, Osmr, Osr1, Osr2, Ost4, Ostc, Ostf1, Ostm1, Otoa, Otof, Otog, Otol1, Otos, Otp, Otub1, Otud1, Otud3, Otud4, Otud7a, Otulin, Otx1, Ovol1,
Ovol2, Oxct1, Oxgr1, Oxld1, Oxnad1, Oxr1, Oxsm, Oxsr1, Oxtr, P2rx3, P2rx7, P2ry1, P2ry2, P2ry6, P3h2, P3h3, P4ha1, P4ha2, P4ha3, P4hb, P4htm, Pabir1, Pabir2, Pabpc1, Pabpc4,
Pabpn1, Pacc1, Pacrg, Pacrgl, Pacs1, Pacs2, Pacsin1, Pacsin2, Pacsin3, Padi2, Padi6, Pafah1b1, Pafah1b3, Pafah2, Pag1, Pagr1a, Pagr1b, Paics, Paip1, Pak1ip1, Pak2, Pak3, Pak4, Pak5, Pak6,
Pakap, Pald1, Palld, Palm, Palm3, Palmd, Pals1, Pals2, Pam, Pamr1, Pan3, Pank1, Pank3, Panx3, Papln, Papola, Papolg, Pappa, Pappa2, Papss1, Paqr3, Paqr5, Pard3, Pard3b, Pard6b,
Pard6g, Parm1, Parp11, Parp12, Parp16, Parp4, Parp6, Parp8, Parva, Parvb, Parvg, Pasd1, Pate11, Patj, Patz1, Pawr, Pax3, Pax4, Pax5, Pax6, Pax7, Paxip1, Paxx, Pbld1, Pbld2,
Pbp2, Pbx1, Pbx2, Pbx3, Pcbd1, Pcbp1, Pcbp3, Pcbp4, Pcca, Pcdh1, Pcdh15, Pcdh17, Pcdh18, Pcdh19, Pcdh7, Pcdh9, Pcdha10, Pcdhac1, Pcdhgc4, Pced1b, Pcf11, Pcgf5, Pcif1, Pck1, Pclo,
Pcm1, Pcmtd1, Pcnx1, Pcnx2, Pcnx3, Pcnx4, Pcp4, Pcsk1, Pcsk2, Pcsk4, Pcsk5, Pcsk6, Pcsk9, Pctp, Pcx, Pcyox1, Pcyox1l, Pcyt1a, Pdcd1, Pdcd10, Pdcd1lg2, Pdcd4, Pdcd6ip, Pde10a, Pde11a,
Pde1a, Pde1b, Pde1c, Pde2a, Pde3a, Pde4a, Pde4b, Pde4d, Pde4dip, Pde5a, Pde6c, Pde7a, Pde7b, Pde8a, Pde8b, Pde9a, Pdf, Pdgfa, Pdgfc, Pdgfd, Pdgfra, Pdgfrb, Pdha1, Pdha2, Pdia3,
Pdia4, Pdia5, Pdia6, Pdk1, Pdk2, Pdk3, Pdlim3, Pdlim4, Pdlim5, Pdlim7, Pdp1, Pdpn, Pdrg1, Pds5a, Pds5b, Pdss2, Pdxdc1, Pdxp, Pdyn, Pdzd2, Pdzd4, Pdzk1ip1, Pdzph1, Pdzrn3, Pdzrn4,
Peak1, Pear1, Pebp4, Pecam1, Pef1, Peg3, Peli1, Peli2, Peli3, Pelp1, Pemt, Pepd, Per2, Perp, Pes1, Pex1, Pex11b, Pex12, Pex13, Pex14, Pex3, Pex5, Pex7, Pf4, Pfdn2,
Pfdn4, Pfdn5, Pfkfb2, Pfkfb3, Pfkfb4, Pfkp, Pfn1, Pgap2, Pgbd5, Pgf, Pgghg, Pgk1, Pgls, Pglyrp2, Pgm1, Pgm2, Pgm5, Pgp, Pgpep1, Pgpep1l, Pgrmc1, Pgrmc2, Pgs1, Phactr1, Phactr2,
Phactr3, Phactr4, Phb2, Phc2, Pheta2, Phex, Phf12, Phf14, Phf19, Phf2, Phf20, Phf21a, Phf21b, Phf23, Phf3, Phf7, Phgr1, Phip, Phka1, Phka2, Phkb, Phlda1, Phldb1, Phldb2, Phldb3,
Phlpp1, Phospho1, Phospho2, Phox2a, Phxr2, Phyhip, Phyhipl, Phykpl, Pi4ka, Pi4kb, Pias1, Pias2, Pias3, Pias4, Pibf1, Picalm, Pick1, Pid1, Pierce2, Piezo1, Piezo2, Pif1, Pigf, Pigg, Pigk,
Pigm, Pign, Pigp, Pigq, Pigv, Pigw, Pigx, Pigz, Pih1d1, Pik3c2a, Pik3c2b, Pik3c2g, Pik3c3, Pik3ca, Pik3cb, Pik3r1, Pik3r2, Pik3r4, Pikfyve, Pim2, Pim3, Pin1, Pip4k2a, Pip4k2b, Pip4p1,
Pip5k1b, Pip5kl1, Pipox, Pir, Pisd, Pithd1, Pitpnb, Pitpnc1, Pitpnm1, Pitpnm2, Pitpnm3, Pitx1, Pitx3, Pja1, Pja2, Pjvk, Pkd1, Pkd1l1, Pkd2l2, Pkdcc, Pkhd1, Pkib, Pkig, Pkm, Pkmyt1,
Pkn1, Pkn2, Pknox1, Pknox2, Pkp1, Pkp2, Pkp3, Pkp4, Pla2g15, Pla2g2c, Pla2g2f, Pla2g4a, Pla2g5, Pla2g6, Plaat1, Plaat5, Plac8l1, Plag1, Plagl1, Plagl2, Plat, Platr25, Plaur, Plb1, Plbd1,
Plbd2, Plcb1, Plcb2, Plcb3, Plcb4, Plcd1, Plcd3, Plce1, Plcg1, Plcg2, Plch1, Plch2, Plcl1, Plcl2, Plcxd2, Plcxd3, Pld1, Pld2, Pld3, Pld4, Pld5, Plec, Plekha1, Plekha2, Plekha5,
Plekha6, Plekha7, Plekha8, Plekhb1, Plekhb2, Plekhd1, Plekhf1, Plekhf2, Plekhg1, Plekhg2, Plekhg3, Plekhg4, Plekhg5, Plekhh2, Plekhh3, Plekhm2, Plekhm3, Plekho1, Plekho2, Plekhs1, Plet1, Plg, Plin1, Plin2, Plin5,
Plk2, Plk3, Pllp, Plod2, Plod3, Plp2, Plpp2, Plpp3, Plpp4, Plpp6, Plpp7, Plppr1, Plppr2, Plppr4, Plppr5, Plrg1, Plscr1, Plscr3, Plscr4, Pltp, Plxdc1, Plxdc2, Plxna1, Plxna2, Plxna3,
Plxna4, Plxnb1, Plxnb2, Plxnc1, Plxnd1, Pm20d1, Pm20d2, Pmaip1, Pmepa1, Pmf1, Pmp2, Pmp22, Pmpca, Pmpcb, Pms2, Pnck, Pnkd, Pnkp, Pnldc1, Pnliprp2, Pnma8a, Pnma8b, Pnoc, Pnp, Pnpla1,
Pnpla2, Pnpla6, Pnpla7, Pnpt1, Pnrc1, Pnrc2, Poc1a, Poc1b, Podxl2, Pofut2, Poglut3, Pogz, Pola2, Pold1, Pold3, Poldip2, Poldip3, Pole4, Polh, Poli, Polm, Poln, Polr1a, Polr1c, Polr1d,
Polr2b, Polr2e, Polr2f, Polr2h, Polr2l, Polr3a, Polr3b, Polr3c, Polr3f, Polr3gl, Pomgnt2, Pomp, Pomt2, Pon1, Pon3, Pop5, Pop7, Popdc2, Popdc3, Por, Pot1a, Pou1f1, Pou2af1, Pou2af3, Pou2f1,
Pou2f2, Pou3f2, Pou3f3, Pou4f1, Pou4f3, Pou6f1, Pou6f2, Ppara, Ppard, Ppat, Ppdpf, Ppef1, Ppfia1, Ppfia2, Ppfia4, Ppfibp1, Pphln1, Ppib, Ppie, Ppil1, Ppil4, Ppil6, Ppip5k1, Ppl, Ppm1d,
Ppm1f, Ppm1g, Ppm1h, Ppm1j, Ppm1l, Ppp1cc, Ppp1r10, Ppp1r12b, Ppp1r13b, Ppp1r13l, Ppp1r14a, Ppp1r14b, Ppp1r14bl, Ppp1r14c, Ppp1r14d, Ppp1r15b, Ppp1r16a, Ppp1r16b, Ppp1r17, Ppp1r18, Ppp1r1b, Ppp1r1c, Ppp1r2, Ppp1r26, Ppp1r35,
Ppp1r36, Ppp1r37, Ppp1r3b, Ppp1r3d, Ppp1r3e, Ppp1r3f, Ppp1r7, Ppp1r8, Ppp1r9a, Ppp1r9b, Ppp2r1b, Ppp2r2a, Ppp2r2b, Ppp2r2c, Ppp2r2d, Ppp2r3a, Ppp2r3d, Ppp2r5a, Ppp2r5b, Ppp2r5c, Ppp2r5e, Ppp3ca, Ppp4r2, Ppp4r3a, Ppp5c,
Pprc1, Ppt2, Pptc7, Pradc1, Prag1, Prcc, Prcd, Prdm1, Prdm10, Prdm11, Prdm16, Prdm2, Prdm4, Prdm5, Prdm6, Prdm8, Prdx1, Prdx3, Prdx6, Prelid2, Prelid3a, Prex1, Prex2, Prf1, Prickle1,
Prickle2, Prima1, Primpol, Prkaa2, Prkag2, Prkar1a, Prkar1b, Prkar2b, Prkca, Prkcb, Prkcd, Prkce, Prkch, Prkcz, Prkg1, Prkg2, Prkn, Prl2c1, Prl7a2, Prlr, Prmt2, Prmt5, Prmt6, Prmt8, Prnp
